GO term: lipid phosphorylation
Species: Gallus gallus
Database: Gene Ontology annotations
Description: The process of introducing one or more phosphate groups into a lipid, any member of a group of substances soluble in lipid solvents but only sparingly soluble in aqueous solvents.
Identifier: GO:0046834
Parent terms: is a phosphorylation; is a lipid modification
Aspect: biological process
Evidence codes: IEA electronic annotation

Genes annotated directly: involved in, IEA (7):
DGKA, DGKD, DGKE, DGKG, DGKI, DGKQ, DGKZ
